positive regulation of cell growth involved in cardiac muscle cell development
Macaca mulatta, Gene Ontology annotations

Any process that increases the rate, frequency, or extent of the growth of a cardiac muscle cell, where growth contributes to the progression of the cell over time from its initial formation to its mature state.

Identifier: GO:0061051
Parent terms: is a positive regulation of cardiac muscle hypertrophy; is a positive regulation of cell growth; is a positive regulation of striated muscle cell differentiation; is a positive regulation of cardiac muscle tissue growth; is a regulation of cell growth involved in cardiac muscle cell development
Regulates: positively regulates cell growth involved in cardiac muscle cell development
Aspect: biological process
Evidence codes: IEA electronic annotation

Genes annotated directly (2):
- EDN1 (endothelin 1): involved in, IEA
- IGF1 (insulin like growth factor 1): involved in, IEA
